Drug targets in DrugBank (Homo sapiens), target genes, then the drug

FOLR1: Mirvetuximab soravtansine
FOLR1: Pafolacianine
FOLR1, HEXB, DHFR: Pyrimethamine
FOLR1: Talotrexin
FOLR1, FOLR3, FOLR2: Vintafolide
FOS, SERPINC1, MYC, SELP: Nadroparin
FPR1: Rebamipide
FSCN1: NP-G2-044
FSHR: Corifollitropin alfa
FSHR: Follitropin
FSHR: Urofollitropin
FST: D-Myo-Inositol-Hexasulphate
FTCD: (6R)-Folinic acid
FUBP1, CHEK2: Irofulven
FUBP1, TACSTD2, TOP1: Sacituzumab govitecan
G6PD: Glycolic acid
GAA: AT2220
GAA: alpha-Arbutin
GABBR1: L-Baclofen
GABBR1, GRIK1: Tezampanel
GABBR2, GABBR1: Arbaclofen
GABBR2, GABBR1, GABRG3: Arbaclofen Placarbil
GABBR2, GABBR1: Lesogaberan
GABBR2, GABBR1, GABRA1: Progabide
GABBR2, GABBR1: SGS-742
GABBR2, GABBR1, SLC52A2: gamma-Hydroxybutyric acid
GABRA1: 5,7,2′-trihydroxy-6,8-dimethoxyflavone
GABRA1, GABRA3: Adipiplon
GABRA1, AR: Apalutamide
GABRA1, GABRG3: Bentazepam
GABRA1: Bromazepam
GABRA1: Brotizolam
GABRA1: Camazepam
GABRA1: Cinazepam
GABRA1, GABRG3: Clobazam
GABRA1, GABRG3: Clomethiazole
GABRA1: Cloxazolam
GABRA1: Delorazepam
GABRA1: Dihydroquinidine barbiturate
GABRA1: Doxefazepam
